hsa-miR-4280
Homo sapiens, Harmonizome dataset TargetScan Predicted Nonconserved microRNA Targets

Link: http://www.targetscan.org/cgi-bin/targetscan/vert_70/targetscan.cgi?mirg=hsa-miR-4280
Set type: microRNA
Association: target gene-microRNA associations predicted using nonconserved miRNA seed sequences
Measurement: association by computational motif search

Genes (245):
LSMEM2, RAB11FIP2, KDM4C, FOXD4L6, SLC38A11, CDC14A, DSCR4, TASOR2, SLC39A6, FEZ2, FOXD4L3, VNN1, DIRC1, SP110, CEP192, ADGRE2, KLHL41, FSCN3, DNAJB4, TSHR, ENPP1, FUCA2, DTD1, CORIN, OGN,
TCAIM, RNF125, RAB13, NUP35, PPT1, BCLAF1, PNPT1, UBXN2A, XKRYP7, ZNF248, RNASEL, FAM9C, C2CD2, SIRT1, NSD2, G2E3, PELO, MTRNR2L7, MLF1, XKRY, GRIP1, WDR25, KRTAP20-3, SMCO1, RPE,
SUSD5, JAM3, THAP6, DNER, RPEL1, ZNF431, CYP39A1, KLHL12, CNIH4, NUDT10, SPECC1L, ERC1, CC2D2A, FGA, TTLL2, STAU1, CFTR, ZFYVE21, GPLD1, ZNF43, ARMCX1, IL17F, ADH7, GORASP1, INHBC,
SASS6, ZSWIM2, ODF2L, FAM222B, INPP4A, COPS6, SIK3, GRTP1, ARL17A, PTPN12, PDE12, SMARCA5, BDH2, TOMM20, KLHL31, RTL4, ZNF829, OTULINL, PITPNA, NOTCH2, CCDC50, TMEM254, SETD3, SPINK13, STK32A,
SLC5A8, CHRNA3, HNRNPLL, ASB6, ASTN1, NPY2R, PRSS16, SLC66A1LP, KIAA1143, CCDC62, C10orf88, PLEK, MAGT1, LRRC19, OTUD4, TINF2, TRA2A, SLC5A7, SMURF2, VSTM2B, LBR, CDC73, PLRG1, BAMBI, RP2,
TLDC2, SH3YL1, DDX4, KCNV1, DCAF6, ANKFY1, EBPL, PLD5, CDH1, FGFR1OP2, TTN, GASK1B, LYRM4, ATG14, STK17A, ZNF117, ZNF25, GLIPR1L1, CCDC83, CYP1A1, EFR3A, ATP4B, CTPS2, CALHM5, ATF7,
SAMD12, CCDC39, CEP43, VCF2, RIC8A, TRMT9B, RBM11, PDIA3, JADE2, POLR2M, RABGEF1, PWP2, ZNF280D, CCDC93, PTPRE, NCBP2, ARHGEF7, GCOM1, GLOD4, PCDHA9, STXBP6, HIRA, NBPF15, BEAN1, HSPA5,
IL15, FBXO39, CMYA5, TRPM6, SLC25A46, BRMS1L, C11orf58, BMPR1A, CCDC82, RHOH, FLT1, RPE65, BBS7, AGPAT5, KCNRG, C1GALT1, CRPPA, WDR33, HEPHL1, SCAF4, KIF1C, ZFP42, IL6ST, NLRP11, HEPACAM2,
ARHGEF10, POF1B, DIXDC1, LGALS13, AMIGO2, NDUFAF6, NALF1, PLSCR1, ARL13A, GABBR1, MAP1S, RNF187, TAF1L, SCCPDH, TRIM29, NR3C1, SEC31B, ACKR1, NSUN5, NLRP1, CAPN9, TES, EPS15L1, FAM24B, DENND1B,
RAPGEFL1, OIT3, CBL, CAPN6, ITCH, GNPNAT1, USP25, CARINH, SHISA9, ARHGAP31, POLE, RAP1GDS1, PODXL, IGSF3, MSX1, STN1, ZC3H12B, KBTBD3, SLTM, NADSYN1
